Organism: Xenopus laevis
Source: Gene Ontology annotations
Aspect: biological process
Evidence codes: TAS traceable author statement

Genes annotated directly (4):
- levi.L (levitide L homeolog): acts upstream of or within, TAS PMID:30692997; TAS (occurs in granular gland) PMID:30692997
- xt6l.L (XT-6 like precursor L homeolog): acts upstream of or within, TAS PMID:30692997; TAS (occurs in granular gland) PMID:30692997
- magainins.L (magainins L homeolog): acts upstream of or within, TAS PMID:30692997; TAS (occurs in granular gland) PMID:30692997
- pgq.L (preproprotein pGQ L homeolog): acts upstream of or within, TAS PMID:30692997; TAS (occurs in granular gland) PMID:30692997

GO term: antimicrobial peptide biosynthetic process
The chemical reactions and pathways resulting in the formation of an antimicrobial peptide. Such peptides may have protective properties against bacteria, fungi, viruses, or protozoa.
Identifier: GO:0002777
Parent terms: is a peptide biosynthetic process; part of antimicrobial peptide production
